TBX6 (Homo sapiens): relations recorded in curated interaction databases

TBX6 interacts with ACTMAP (IntAct/BioGRID) [PMID 32296183]; C10orf55 (IntAct/BioGRID) [PMID 32296183]; C1orf94 (IntAct/BioGRID) [PMID 24722188, 25416956]; CRX (IntAct/BioGRID) [PMID 32296183]; CYSRT1 (IntAct/BioGRID) [PMID 32296183]; DAZAP2 (IntAct/BioGRID) [PMID 32296183]; HSFY1 (IntAct/BioGRID) [PMID 24722188, 25416956, 32296183]; HSFY2 (IntAct/BioGRID) [PMID 24722188, 25416956, 32296183]; INTS11 (IntAct/BioGRID) [PMID 32296183]; KLHDC7B (IntAct/BioGRID) [PMID 32296183]; KRTAP11-1 (IntAct/BioGRID) [PMID 32296183]; KRTAP13-1 (BioGRID) [PMID 32296183]; KRTAP6-2 (IntAct/BioGRID) [PMID 32296183]; KRTAP6-3 (BioGRID) [PMID 32296183]; LAMP2 (IntAct) [PMID 32814053]; MAGED1 (IntAct/BioGRID) [PMID 32296183]; MEOX2 (BioGRID) [PMID 24722188]; METTL27 (IntAct/BioGRID) [PMID 32296183]; MGAT5B (BioGRID) [PMID 32296183]; PLA2G10 (IntAct/BioGRID) [PMID 32296183]; POU2AF1 (IntAct/BioGRID) [PMID 32296183]; POU6F2 (IntAct/BioGRID) [PMID 32296183]; PRMT1 (IntAct/BioGRID) [PMID 23455924]; PRR20A (BioGRID) [PMID 32296183]; PRR20B (BioGRID) [PMID 32296183].
TBX6 interacts with PRR20C (BioGRID) [PMID 32296183]; PRR20D (IntAct/BioGRID) [PMID 32296183]; PRR20E (BioGRID) [PMID 32296183]; PSMA3 (BioGRID) [PMID 24722188]; RBPMS (IntAct/BioGRID) [PMID 24722188, 25416956, 32296183]; TBX15 (IntAct/BioGRID) [PMID 32296183]; TBX19 (IntAct/BioGRID) [PMID 32296183]; TCP11L1 (IntAct/BioGRID) [PMID 32296183]; TENT5B (IntAct/BioGRID) [PMID 32296183]; TLE5 (IntAct/BioGRID) [PMID 32296183]; TOX4 (IntAct/BioGRID) [PMID 24722188, 25416956, 32296183]; TSC1 (IntAct/BioGRID) [PMID 32296183]; UBQLN1 (IntAct) [PMID 32814053]; UQCRC1 (IntAct) [PMID 32814053]; USP54 (IntAct/BioGRID) [PMID 32296183]; YPEL3 (BioGRID) [PMID 32296183]; ZNF34 (BioGRID) [PMID 32296183].